carbohydrate phosphorylation
Gallus gallus, Gene Ontology annotations

The process of introducing a phosphate group into a carbohydrate, any organic compound based on the general formula Cx(H2O)y.

Identifier: GO:0046835
Parent terms: is a carbohydrate metabolic process; is a phosphorylation
Aspect: biological process
Evidence codes: IEA electronic annotation; ISS sequence or structural similarity

Genes annotated directly (1):
- POMK (protein-O-mannose kinase): involved in, IEA; ISS

Genes annotated directly: involved in, IEA (6):
- FUK (fucokinase)
- GALK1 (galactokinase 1)
- GALK2 (galactokinase 2)
- GNPTAB (N-acetylglucosamine-1-phosphate transferase alpha and beta subunits)
- GNPTG (N-acetylglucosamine-1-phosphate transferase gamma subunit)
- RBKS (ribokinase)
